dendritic spine head
Danio rerio, Gene Ontology annotations

Distal part of the dendritic spine, that carries the post-synaptic density.

Identifier: GO:0044327
Parent terms: is a cellular anatomical structure; part of dendritic spine
Aspect: cellular component
Evidence codes: ISS sequence or structural similarity

Genes annotated directly (1):
- srgap2 (SLIT-ROBO Rho GTPase activating protein 2): located in, ISS
